Gene set: structural constituent of nuclear pore
Species: Homo sapiens
Database: Harmonizome dataset GO Molecular Function Annotations 2015
Description: The action of a molecule that contributes to the structural integrity of the nuclear pore complex. (Gene Ontology, GO_0017056)
Link: http://amigo.geneontology.org/amigo/term/GO:0017056
Set type: molecular function

Genes (10):
- NDC1 (NDC1 transmembrane nucleoporin)
- NUP107 (nucleoporin 107)
- NUP153 (nucleoporin 153)
- NUP155 (nucleoporin 155)
- NUP205 (nucleoporin 205)
- NUP62 (nucleoporin 62)
- NUP62CL (nucleoporin 62 C-terminal like)
- NUP93 (nucleoporin 93)
- NUP98 (nucleoporin 98 and 96 precursor)
- TMEM33 (transmembrane protein 33)
